GO term: citrate metabolic process
Species: Aspergillus nidulans FGSC A4
Database: Gene Ontology annotations
Description: The chemical reactions and pathways involving citrate, 2-hydroxy-1,2,3-propanetricarboxylate. Citrate is widely distributed in nature and is an important intermediate in the TCA cycle and the glyoxylate cycle.
Identifier: GO:0006101
Synonyms: citrate metabolism
Parent terms: is a tricarboxylic acid metabolic process
Aspect: biological process
Evidence codes: IBA biological aspect of ancestor; IEA electronic annotation

Genes annotated directly (2):
- citA: involved in, IEA
- ANIA_03577 (HpcH/HpaI aldolase/citrate lyase family protein): involved in, IBA
